# negative regulation of nucleobase-containing compound transport

Organism: Drosophila melanogaster
Source: Gene Ontology annotations
Aspect: biological process
Evidence codes: IMP mutant phenotype

Any process that stops, prevents, or reduces the frequency, rate or extent of the directed movement of nucleobases, nucleosides, nucleotides and nucleic acids, into, out of or within a cell, or between cells, by means of some agent such as a transporter or pore.

Genes annotated directly (1):
- Pde6 (Phosphodiesterase 6): involved in, IMP PMID:16232123

Further genes annotated to more specific terms (2):
Sxl, how

Identifier: GO:0032240
Synonyms: down regulation of nucleobase, nucleoside, nucleotide and nucleic acid transport; down-regulation of nucleobase, nucleoside, nucleotide and nucleic acid transport; downregulation of nucleobase, nucleoside, nucleotide and nucleic acid transport
Parent terms: is a regulation of nucleobase-containing compound transport; is a negative regulation of transport
Regulates: negatively regulates nucleobase-containing compound transport
Child terms with annotated genes: negative regulation of RNA export from nucleus (2)
